Transcription factor: ZNF236 (zinc finger protein 236)
Species: Homo sapiens
Database: DoRothEA, low-confidence levels D and E
Confidence scale: A (highest, curated) to E (lowest, predicted from motifs or co-expression)

Confidence E, positive mode of regulation (359):
CYB5R5, PKN2, ZNF532, AASDH, TET2, ZDHHC17, HELZ, DIS3L2, INPP4A, MED23, ZNF891, XPNPEP3, HSDL1, PTCD2, PIP4K2B, PCNX4, KLF12, ZFYVE16, MSH5, PABIR2, IFT27, INTS2, ARHGAP19, DVL2, GLI3,
DNAAF9, KAT6B, TRRAP, ATF7IP, SPG11, ARL10, ATF7, NAB1, LRRC27, PPP1R21, VPS13C, ERCC6, CUL7, PSTK, CFAP44, THADA, KCTD7, ZBTB37, ZMAT1, LYRM7, ZNF605, RUFY3, TTN, SPICE1, ZNF280D,
INTS4, BPTF, INTU, PBX2, OPHN1, ACAD10, DCAF17, GPBP1L1, FER, CSRNP3, CDK13, ZNF135, INPP5E, ZNF839, RASAL2, PEX1, MAP3K1, FUBP1, VPS52, MKS1, SETDB2, NHLRC2, GANC, TP53BP1, YEATS2,
TRERF1, ZNF497, PRDM10, GBF1, CASP8AP2, PLEKHA8, POGZ, MLLT10, CEP128, CC2D2A, ADNP, SKIC3, GOLGA1, MRE11, CCDC14, TBC1D32, EP400, ZNF138, KPNA5, FAM149B1, ORC4, GPATCH8, SCAI, STIM2, CCDC191,
NSUN3, CMTR2, TCTN1, FBXW8, APAF1, PPM1K, BBS9, XPO7, RBM19, SLC25A40, MAP3K4, KANSL1, ZMYM3, OSGEPL1, ZNF519, ANKRD26, LLGL1, RICTOR, EXOC2, TTC21B, WDR27, CUL9, GSAP, LRCH3, STX17,
SLC23A2, RBL1, MGA, COG5, GOLGA8R, ZNF592, ZBTB12, AKAP9, AKAP11, PEAK1, RPGRIP1L, CEP290, GATAD1, DPY19L4, ZNF175, ATM, MYO9A, CHD6, GPLD1, DMTF1, NR2C2, MORC3, LYST, SEMA4F, UBN2,
ALMS1, COL27A1, RBM41, ZNF318, ZFYVE26, MORN1, MATR3, DET1, STIL, TSC1, CNNM3, PAXIP1, TTC3, YLPM1, ATXN1, PCNX2, MAP4K2, INVS, SLX4, CEP43, ZNF624, ANAPC1, CARF, CDK6, FBXL4,
SART3, FANCL, MED12, NBPF1, CLCN6, TSC2, SYNRG, BAZ2B, TAF1A, TRAK1, MICAL3, MPHOSPH9, STK36, SMARCAD1, ZNF445, ZNF793, CRIPAK, VPS13B, IFT80, WDR17, VPS41, CHIC1, NICN1, PCNT, BICRAL,
RBM4B, RASA1, MMS22L, ANKAR, METAP1D, PPIP5K2, ZMYM4, MTX3, ZNF846, KIF3A, CEP192, RFX7, KMT2A, NSD3, RTTN, SLX4IP, NIN, PMS1, ZMYM1, MYO5A, DIP2A, CEP85L, ZNF292, CDKL5, MAGI1,
USP48, USP24, HERC1, SHPRH, ZNF827, ANAPC4, DZIP3, NUDT6, TBC1D24, GIT2, NUMA1, TBC1D5, ANKRD36, NFYC, WDPCP, ANGEL1, COG7, CEP250, AGO1, GALT, ZC2HC1A, SPIN3, INTS3, DGLUCY, ANKFY1,
ZC3H6, MTA3, NVL, CROCC, CCDC171, SLC10A7, POLI, ERCC3, CPLANE1, TUT4, NEMP1, SANBR, ZSCAN30, KIAA1328, RAD50, HECTD4, UNK, SLC25A30, RAD18, FGD6, ZFP14, ATXN7L1, ANKRD6, ARHGAP21, CMTR1,
NAGK, HEATR5B, REV1, TRAF1, TNRC6B, ELP1, HP1BP3, SCN8A, FIRRM, FAM111A, KMT2E, NRDE2, RBM12B, CEP78, SLF2, NFAT5, CBFA2T2, ATXN2, RBM26, VPS8, BLTP1, PROSER3, SUPT20H, CAPRIN2, ZNF518A,
ANKIB1, CCDC88C, LMLN, EPG5, DEPDC5, RABL2B, C2CD3, SASS6, MLH3, NCAPD3, GLCCI1, DNAJC13, DZANK1, FAN1, RALGPS1, ZNF717, CLASP2, GSTCD, DENND1B, BPHL, FBXO11, CASD1, P2RX7, TRMT13, ZNF736,
DNMT3A, C2CD5, WDR11, ZNF248, ZBTB25, POLR3A, EHMT2, BRD10, PTPN4, CAPS2, GPATCH1, EXOC7, ATP9B, ICE2, TTC5, RCBTB2, C22orf46P, XPO4, ZNF678, IFT172, ZDHHC21, ZNF618, N4BP2, DMXL2, ANAPC5,
SLC60A2, ABCC10, UBA7, ARHGEF11, LONP2, USP40, ARID1B, CEP97, SENP7
